Organism: Homo sapiens
Source: MSigDB 2026.2.Hs, GO biological process

Members (30):
DLGAP5 MAD1L1 NUMA1 PLK1 ANAPC7 RB1 NSMCE2 CDC23 NCAPG AURKB ANAPC11 CUL3 UBE2C BIRC5 SKA1 NCAPH SKA3 PRAP1 MAPK15 ESPL1 CDCA8 INCENP NCAPG2 SMC2 CDC16
SMC4 CDC20 MAD2L1BP ANAPC5 PLSCR1

Gene list: GOBP_POSITIVE_REGULATION_OF_CHROMOSOME_SEPARATION
positive regulation of chromosome separation
Exact source: GO:1905820
